GNAT2 (Homo sapiens): relations recorded in curated interaction databases

GNAT2 interacts with ACSL3 (IntAct/BioGRID) [PMID 26186194, 28514442, 33961781]; ACSL4 (IntAct/BioGRID) [PMID 26186194, 28514442, 33961781]; ADRB2 (BioGRID) [PMID 24561123]; APP (BioGRID) [PMID 21832049]; ARMCX3 (BioGRID) [PMID 26186194]; EPHA4 (BioGRID) [PMID 26186194]; GNAI3 (IntAct/BioGRID) [PMID 26186194, 28514442, 33961781]; GNAO1 (BioGRID) [PMID 33961781]; GNG3 (IntAct/BioGRID) [PMID 28514442, 33961781]; GPSM3 (BioGRID) [PMID 33961781]; METTL14 (BioGRID) [PMID 36597993]; MYC (BioGRID) [PMID 36424410]; OCIAD1 (IntAct/BioGRID) [PMID 26186194, 28514442, 33961781]; SNX1 (BioGRID) [PMID 26186194]; SNX2 (BioGRID) [PMID 26186194]; SNX5 (IntAct/BioGRID) [PMID 26186194, 28514442, 33961781]; UNC119 (IntAct/BioGRID) [PMID 26186194, 28514442, 33961781]; UNC119B (BioGRID) [PMID 26186194, 33961781]; VPS13A (BioGRID) [PMID 26186194].